Transcription factor: TUP1 (chromatin-silencing transcriptional regulator TUP1)
Organism: Saccharomyces cerevisiae
Source: TFLink, small- and large-scale evidence

Targets (2366):
AAC3, AAD15, AAD6, AAT1, AAT2, ABP1, ACA1, ACB1, ACC1, ACL4, ACM1, ACO1, ACO2, ACP1, ACS2, ACT1, ADD66, ADE1, ADE12, ADE13, ADE17, ADE3, ADE4, ADE5, ADE6,
ADE8, ADH1, ADH2, ADH3, ADH4, ADH5, ADK1, ADR1, AFG1, AFG2, AFG3, AFT1, AFT2, AGA1, AGA2, AGE2, AGP1, AGP3, AHP1, AHT1, AIF1, AIM11, AIM14, AIM20, AIM21,
AIM23, AIM34, AIM41, AIM45, AIR2, AKR1, ALA1, ALB1, ALD2, ALD3, ALD4, ALD5, ALD6, ALG14, ALG3, ALG6, ALG7, ALO1, ALR1, ALY1, AMF1, AMN1, ANB1, ANP1, ANR2,
APA1, APC11, APC4, APC5, APD1, APE2, APE3, API2, APJ1, APL2, APL6, APM1, APM2, APM3, APP1, APQ12, APT1, APT2, AQY1, AQY2, ARA1, ARB1, ARC1, ARC15, ARC18,
ARC19, ARD1, ARE1, ARE2, ARF1, ARF2, ARF3, ARG1, ARG2, ARG3, ARG4, ARG5, ARG82, ARK1, ARL1, ARL3, ARN1, ARO10, ARO2, ARO3, ARO4, ARO7, ARO8, ARO9, ARP1,
ARP2, ARP3, ARP5, ARV1, ASC1, ASG1, ASI1, ASM4, ASN1, ASN2, ASP1, ASP3-3, ATC1, ATE1, ATF2, ATG1, ATG12, ATG17, ATG21, ATG27, ATG29, ATG39, ATG41, ATG5, ATG8,
ATO3, ATP1, ATP10, ATP12, ATR1, ATX2, AUR1, AUS1, AVT1, AVT3, AVT4, AXL1, AXL2, BAG7, BAP2, BAP3, BAR1, BAS1, BAT1, BAT2, BBC1, BCK1, BCP1, BCY1, BDF2,
BDH2, BDP1, BEM3, BER1, BET1, BET4, BFA1, BFR2, BIG1, BIO2, BIO5, BIT2, BMH1, BNA4, BNA6, BNI1, BNI5, BNR1, BOL2, BOP2, BOP3, BPH1, BPL1, BRE1, BRE2,
BRE4, BRF1, BRO1, BRP1, BRR2, BRX1, BSC1, BSD2, BST1, BUB3, BUD16, BUD2, BUD27, BUD28, BUD9, BUL1, BUL2, BUR6, BYE1, BZZ1, CAB3, CAF130, CAF16, CAF20, CAJ1,
CAP1, CAR1, CAR2, CAT8, CAX4, CBF5, CBP6, CCC1, CCE1, CCL1, CCT2, CCT3, CCT4, CCT5, CCT6, CCT7, CCT8, CCW12, CCW14, CCW22, CCZ1, CDC1, CDC10, CDC11, CDC14,
CDC16, CDC21, CDC24, CDC37, CDC39, CDC4, CDC48, CDC5, CDC50, CDC55, CDD1, CDH1, CDS1, CEF1, CEG1, CEX1, CFD1, CFT1, CGR1, CHA1, CHD1, CHK1, CHL4, CHO2, CHS7,
CIN1, CIN5, CIR2, CIS3, CIT3, CKA1, CKA2, CKB1, CKS1, CLA4, CLB1, CLP1, CMC1, CMC2, CMD1, CMK1, CMK2, CMR3, CNA1, CNB1, CNL1, CNN1, CNS1, COA1, COA2,
COG2, COG3, COG8, COP1, COQ1, COQ11, COQ2, COQ5, COQ8, COR1, COS12, COS4, COS7, COS9, COT1, COX10, COX11, COX16, CPD1, CPR2, CPR3, CPR4, CPS1, CRD1, CRH1,
CRM1, CRN1, CRP1, CRR1, CSC1, CSE1, CSG2, CSI2, CSR1, CSR2, CST6, CTF18, CTF19, CTF8, CTH1, CTI6, CTK2, CTP1, CTR1, CTR2, CTS1, CUE3, CUE5, CUP1-1, CUP1-2,
CUP9, CUS1, CUZ1, CWC27, CWH41, CWP1, CWP2, CYC1, CYC2, CYC3, CYC8, CYS4, DAK2, DAM1, DAN1, DAN4, DAS2, DBP2, DBP3, DBP7, DBP8, DBR1, DCD1, DCP1, DCS2,
DCW1, DDC1, DDI1, DDI2, DDR2, DDR48, DED1, DED81, DEF1, DEP1, DER1, DFG10, DHR2, DIA1, DIA2, DIA3, DIA4, DIB1, DID4, DIF1, DIG1, DIM1, DIP2, DIP5, DIS3,
DIT1, DIT2, DJP1, DLD2, DLD3, DLT1, DMA1, DNM1, DOA1, DOC1, DOG1, DOT1, DPH1, DPH2, DPH5, DPL1, DPP1, DPS1, DRS1, DSE2, DSE4, DSF1, DSK2, DSN1, DSS1,
DUR3, DUS1, DUS4, DUT1, DXO1, DYN2, DYN3, DYS1, EAF3, EAF7, EAP1, ECI1, ECL1, ECM1, ECM12, ECM13, ECM22, ECM27, ECM33, ECM38, ECM4, ECM5, ECM8, ECT1, EDC3,
EFB1, EFM1, EFM2, EFM3, EFM5, EFT1, EGD1, EGT2, EKI1, ELF1, ELO2, ELO3, ELP2, ELP6, EMC1, EMC3, EMC4, EMC5, EMC6, EMG1, EMI2, EMP46, EMP47, EMP70, EMW1,
ENA1, ENB1, END3, ENO1, ENO2, ENP1, ENP2, ENT1, ENT2, ENV9, EPS1, EPT1, ERB1, ERC1, ERG10, ERG11, ERG12, ERG13, ERG20, ERG25, ERG26, ERG27, ERG3, ERG5, ERG6,
ERG7, ERG8, ERG9, ERJ5, ERO1, ERP2, ERP4, ERP6, ERR2, ERT1, ERV14, ERV15, ERV2, ERV25, ERV29, ERV41, ESA1, ESC8, ESL2, EST1, ETP1, ETT1, EUC1, EXG1, EXO5,
FAA1, FAA3, FAA4, FAB1, FAF1, FAR11, FAR3, FAR8, FAS1, FAS2, FBA1, FBP1, FCF1, FCF2, FCY2, FCY21, FDH1, FEN2, FES1, FET4, FEX2, FIG2, FIT2, FIT3, FKH2,
FKS1, FKS3, FLC1, FLC3, FLO1, FLO10, FLO11, FLO5, FLO9, FLR1, FLX1, FMP23, FMP40, FMP48, FOB1, FOL1, FOL2, FPR3, FPR4, FRE1, FRE4, FRE5, FRE7, FRM2, FRQ1,
FRS1, FRS2, FSF1, FSH1, FSH3, FTH1, FTR1, FUI1, FUN19, FUN30, FUR1, FUS1, FUS3, FYV1, FYV8, GAA1, GAB1, GAC1, GAP1, GAR1, GAS1, GAS2, GAS3, GAT1, GAT2,
GAT4, GBP2, GCD1, GCD11, GCN1, GCN20, GCN3, GCR2, GCS1, GDA1, GDB1, GDE1, GDH1, GDI1, GDS1, GDT1, GEM1, GEP3, GEP4, GET1, GET3, GEX2, GFA1, GGC1, GIC1,
GIC2, GID8, GIM4, GIP3, GIR2, GIS2, GIS3, GLC3, GLE2, GLK1, GLN1, GLN3, GLO3, GLY1, GNA1, GND1, GND2, GNP1, GOR1, GOS1, GPA1, GPB1, GPD1, GPD2, GPH1,
GPI1, GPI12, GPI15, GPI16, GPI17, GPI18, GPI2, GPI8, GPM1, GPM2, GPP1, GPP2, GPR1, GPT2, GPX1, GPX2, GRE2, GRR1, GRS1, GRX3, GRX8, GSH1, GSP1, GSY1, GSY2,
GTB1, GTR2, GTS1, GUA1, GUK1, GUP2, GUS1, GUT1, GUT2, GVP36, GYP1, GYP6, GZF3, HAA1, HAC1, HAL1, HAM1, HAP3, HAP4, HAP5, HCA4, HCM1, HCR1, HCS1, HDA1,
HEH2, HEK2, HEL2, HEM12, HEM13, HEM3, HEM4, HER1, HGH1, HHT1, HIP1, HIS1, HIS2, HIS4, HIS5, HIS6, HIS7, HKR1, HMG1, HMLALPHA1, HMO1, HMS1, HMS2, HMX1, HNM1,
HOG1, HOL1, HOM2, HOM3, HOM6, HOR7, HOS3, HOT1, HPA3, HPM1, HRB1, HRD3, HRP1, HRT1, HSC82, HSE1, HSH49, HSM3, HSP12, HSP31, HSP32, HSP60, HSP78, HTA1, HTA2,
HTB1, HTD2, HTL1, HTS1, HUA1, HUG1, HUT1, HXK2, HXT10, HXT11, HXT12, HXT13, HXT14, HXT16, HXT17, HXT2, HXT3, HXT4, HXT6, HXT7, HXT8, HXT9, HYP2, IBA57, IBD2,
ICE2, ICL2, ICS2, ICS3, ICT1, ICY1, IDH2, IDI1, IDP2, IDS2, IES2, IES4, IES6, IFH1, IGO2, ILM1, ILS1, ILV1, ILV2, ILV3, ILV5, ILV6, IMA1, IMA2, IMA3,
IMA4, IMA5, IMD2, IMD3, IMD4, IME1, IME2, IME4, IMH1, IMO32, IMP2, IMP2', INA22, INH1, INM1, INM2, INO80, INP1, IOC3, IPK1, IPL1, IPT1, IQG1, IRC15, IRC16,
IRC20, IRC4, IRC5, IRC6, IRC7, IRR1, ISA1, ISC10, IST1, ISU1, ISU2, ISW2, IZH2, IZH3, IZH4, JIP3, JJJ1, JNM1, KAE1, KAP122, KAP123, KAP95, KAR1, KAR2, KAR4,
KAR9, KCC4, KDX1, KEL2, KEL3, KES1, KEX1, KGD1, KHA1, KIN1, KIN3, KIN4, KIN82, KIP3, KKQ8, KNH1, KRE1, KRE29, KRE6, KSP1, KSS1, KTI12, KTR2, KTR3, KTR7,
KXD1, LAG2, LAS1, LAS21, LCB1, LCB4, LCB5, LCL1, LCL3, LCP5, LDB16, LDS1, LEE1, LEU3, LHP1, LHS1, LIA1, LIP2, LIP5, LNP1, LOT5, LOT6, LPD1, LRE1, LSB1,
LSB3, LSB5, LSC2, LSG1, LSM12, LSM2, LSM5, LSP1, LST4, LTV1, LUC7, LYP1, LYS12, LYS14, LYS20, LYS21, LYS4, LYS9, MAD1, MAD2, MAE1, MAG2, MAK11, MAK16, MAK21,
MAK3, MAK5, MAL11, MAL12, MAL31, MAL33, MAM3, MAM33, MAN2, MAP1, MAP2, MBA1, MBR1, MCA1, MCD1, MCH2, MCH4, MCH5, MCK1, MCM1, MCM10, MCM2, MCM21, MCM3, MCM6,
MCM7, MCP1, MCX1, MDG1, MDH2, MDH3, MDJ1, MDL1, MDL2, MDM20, MDM31, MDM38, MDS3, MDY2, MED8, MEP1, MES1, MET10, MET12, MET14, MET17, MET18, MET22, MET30, MET4,
MET5, MEU1, MF(ALPHA)1, MFA1, MFA2, MFB1, MFT1, MGA1, MGA2, MGM1, MGR1, MGR3, MHP1, MIC19, MIC27, MIC60, MID2, MIG1, MIG3, MIP1, MIS1, MIT1, MKK1, MKK2, MKS1,
MKT1, MLC1, MLC2, MLF3, MLH3, MLP1, MMF1, MMM1, MMS22, MMS4, MMT1, MMT2, MND2, MNL1, MNN11, MNN2, MNN4, MNN9, MNR2, MNS1, MNT3, MNT4, MOB1, MON2, MOT1,
MOT2, MOT3, MPC2, MPC3, MPE1, MPS3, MRC1, MRE11, MRH1, MRH4, MRI1, MRL1, MRP1, MRP17, MRP4, MRPL24, MRPL3, MRPL31, MRPL35, MRPL40, MRPL50, MRPL8, MRPS16, MRPS17, MRPS9,
MRT4, MRX1, MRX10, MRX3, MRX8, MRX9, MSA2, MSB2, MSC1, MSC2, MSC6, MSE1, MSF1, MSH4, MSH5, MSH6, MSK1, MSL1, MSM1, MSN1, MSN4, MSP1, MSS116, MST27, MST28,
MTC1, MTC4, MTC7, MTD1, MTG1, MTG2, MTR10, MTR2, MTR3, MUB1, MUD2, MUP1, MUP3, MVD1, MVP1, MXR1, MYO1, MYO3, MYO5, NAB3, NAB6, NAM2, NAM7, NAP1, NAT1,
NAT2, NAT4, NAT5, NCA3, NCE102, NCE103, NCL1, NCP1, NCS6, NDE1, NDE2, NDI1, NDJ1, NDL1, NEM1, NEO1, NEW1, NGG1, NGR1, NHA1, NHP6A, NHX1, NIC96, NIP1, NIT1,
NIT2, NMD2, NMD3, NMD5, NNF1, NOB1, NOC3, NOP1, NOP10, NOP12, NOP14, NOP15, NOP4, NOP56, NOP58, NOP7, NOP9, NOT3, NPL6, NPP2, NPT1, NRG1, NRG2, NRP1, NRT1,
NSA1, NSA2, NSE3, NSE4, NSG1, NSP1, NSR1, NST1, NTC20, NTF2, NTR2, NUC1, NUD1, NUF2, NUG1, NUP100, NUP120, NUP133, NUP42, NUP57, NUP60, NUP82, NUP84, NUP85, NUS1,
NVJ1, OAC1, OAF3, OCA5, OCH1, OCT1, ODC1, ODC2, OLA1, OLE1, OM14, OM45, OMA1, OPI1, OPT1, OPY1, OPY2, ORC1, ORC2, ORC5, ORC6, ORM1, ORM2, OSH2, OSH3,
OSH7, OST1, OST3, OST4, OST6, OSW7, OTU1, OTU2, OXA1, OYE2, OYE3, PAB1, PAC1, PAC10, PAC2, PAI3, PAM1, PAM16, PAM17, PAM18, PAN2, PAN5, PAP2, PAR32, PAT1,
PAU1, PAU10, PAU11, PAU12, PAU13, PAU14, PAU15, PAU16, PAU17, PAU18, PAU19, PAU2, PAU20, PAU21, PAU22, PAU23, PAU24, PAU3, PAU4, PAU5, PAU6, PAU7, PAU8, PBP1, PBY1,
PCF11, PCH2, PCK1, PCL1, PCL10, PCL2, PCL5, PCL7, PCM1, PCP1, PCT1, PDC1, PDC5, PDC6, PDR11, PDR15, PDR16, PDR5, PDS5, PDX1, PDX3, PEA2, PEP3, PEP4, PEP8,
PER1, PER33, PET100, PET111, PET122, PET127, PET130, PET18, PET494, PET54, PET9, PEX1, PEX25, PEX27, PEX28, PEX3, PEX31, PEX5, PEX6, PEX7, PEX9, PFA3, PFF1, PFK1, PFK2,
PFK26, PFK27, PGA2, PGA3, PGD1, PGI1, PGK1, PGM1, PGM2, PHB1, PHB2, PHD1, PHM6, PHM7, PHM8, PHO12, PHO3, PHO5, PHO8, PHO85, PHO86, PHO87, PHO89, PHO91, PHS1,
PIB1, PIB2, PIF1, PIG1, PIK1, PIL1, PIN4, PKR1, PLB1, PLB2, PLB3, PLC1, PLP2, PMA1, PMA2, PMI40, PML39, PMP1, PMS1, PMT1, PMT2, PMT3, PMT4, PMT6, PMT7,
PMU1, PNT1, POG1, POL3, POM152, POP5, PPH21, PPM2, PPN1, PPR1, PPS1, PPT1, PPX1, PPZ2, PRB1, PRD1, PRE1, PRE10, PRE3, PRE4, PRE6, PRE7, PRE8, PRE9, PRI1,
PRI2, PRM15, PRM5, PRO1, PRO2, PRO3, PRP22, PRP31, PRP38, PRP39, PRP40, PRP43, PRP45, PRR1, PRR2, PRS1, PRS2, PRS3, PRS4, PRS5, PRT1, PRX1, PRY1, PRY2, PRY3,
PSA1, PSE1, PSP1, PSR1, PST2, PTA1, PTC2, PTC3, PTC4, PTC5, PTC7, PTI1, PTK1, PTK2, PTM1, PTP3, PTR2, PUB1, PUF4, PUN1, PUP2, PUS7, PUT1, PUT2, PUT3,
PUT4, PWP1, PXA2, PXL1, PYC1, PYK2, QCR10, QCR6, QCR8, QDR1, QDR2, QDR3, QNS1, RAD14, RAD16, RAD2, RAD23, RAD27, RAD28, RAD3, RAD54, RAD55, RAD59, RAD6, RAM2,
RAS2, RAV2, RAX1, RBA50, RBD2, RBG1, RBG2, RCE1, RCF2, RCK1, RCK2, RCL1, RCN1, RCO1, RCR1, RDL1, RDS1, REC107, REC114, RED1, REE1, REG2, REI1, RER2, REV1,
REV7, REX2, RFA2, RFC2, RFC5, RFM1, RFS1, RFT1, RFX1, RGA2, RGD1, RGD2, RGI1, RGI2, RGP1, RGS2, RGT1, RHO3, RHO5, RIA1, RIB4, RIB7, RIF2, RIM1, RIM101,
RIM13, RIM4, RIM8, RIP1, RIX1, RKI1, RKM3, RKR1, RLF2, RLI1, RLP7, RMD1, RMD8, RMD9, RMI1, RNA1, RNA14, RNH1, RNH202, RNH203, RNH70, RNP1, RNQ1, RNR1, RNR2,
RNR3, RNR4, RNT1, RNY1, ROK1, ROX1, RPA135, RPA34, RPA49, RPB10, RPB4, RPB7, RPB9, RPC10, RPC17, RPC31, RPC37, RPC53, RPE1, RPF2, RPG1, RPI1, RPL10, RPL11A, RPL11B,
RPL12A, RPL12B, RPL13A, RPL13B, RPL14B, RPL15A, RPL15B, RPL16A, RPL16B, RPL17A, RPL17B, RPL19A, RPL19B, RPL1A, RPL1B, RPL20A, RPL22B, RPL23A, RPL23B, RPL24A, RPL24B, RPL26A, RPL26B, RPL27A, RPL28,
RPL2A, RPL2B, RPL3, RPL30, RPL31A, RPL31B, RPL32, RPL33A, RPL33B, RPL34A, RPL34B, RPL36A, RPL37A, RPL37B, RPL40B, RPL42B, RPL43A, RPL4A, RPL4B, RPL5, RPL6A, RPL6B, RPL7A, RPL7B, RPL8A,
RPL8B, RPL9A, RPL9B, RPM2, RPN1, RPN10, RPN11, RPN12, RPN13, RPN2, RPN9, RPO41, RPP0, RPP1, RPP1A, RPP1B, RPP2A, RPP2B, RPS0A, RPS0B, RPS11A, RPS12, RPS14A, RPS14B, RPS15,
RPS16B, RPS17A, RPS17B, RPS18A, RPS19A, RPS19B, RPS1A, RPS1B, RPS2, RPS21A, RPS21B, RPS22B, RPS23A, RPS23B, RPS25A, RPS25B, RPS26B, RPS27A, RPS28B, RPS29A, RPS3, RPS31, RPS4A, RPS4B, RPS5,
RPS6A, RPS6B, RPS7B, RPS8A, RPS8B, RPS9A, RPT1, RPT3, RPT4, RPT6, RRB1, RRF1, RRI2, RRM3, RRN11, RRN3, RRN5, RRN9, RRP1, RRP17, RRP4, RRP42, RRP43, RRP45, RRP6,
RRP7, RRT12, RRT14, RRT2, RRT5, RSA4, RSB1, RSC2, RSC3, RSC4, RSC9, RSF1, RSM10, RSM22, RSM23, RSM24, RSM27, RSM28, RSM7, RSN1, RSP5, RTA1, RTC3, RTF1, RTG3,
RTS3, RTT103, RTT107, RUB1, RUD3, RVB1, RVB2, RVS167, SAC1, SAC6, SAE2, SAH1, SAL1, SAM1, SAM2, SAM3, SAM4, SAM50, SAN1, SAP185, SAP30, SAS3, SAS4, SAT4, SAW1,
SBA1, SBE2, SBP1, SCC4, SCH9, SCJ1, SCL1, SCM4, SCP160, SCS2, SCT1, SCW10, SCW11, SCW4, SCY1, SDC1, SDH4, SDH7, SDH8, SDO1, SDP1, SDS23, SDS3, SDT1, SEC1,
SEC13, SEC14, SEC17, SEC23, SEC24, SEC26, SEC27, SEC28, SEC31, SEC4, SEC53, SEC59, SEC61, SEC62, SEC65, SEC66, SEC9, SED1, SER33, SES1, SET1, SET2, SET3, SET5, SFB3,
SFC1, SFG1, SFH5, SFT2, SGA1, SGM1, SGN1, SGS1, SGT1, SGV1, SHC1, SHE3, SHE9, SHM1, SHO1, SHP1, SHR5, SHS1, SHY1, SIC1, SIM1, SIN3, SIP18, SIP3, SIP4,
SIR1, SIS2, SIT4, SKG1, SKG6, SKI2, SKI6, SKI7, SKN1, SKT5, SLA1, SLA2, SLC1, SLD7, SLN1, SLS1, SLT2, SLX9, SMB1, SMC4, SMC5, SMF2, SMM1, SMP1, SMT3,
SNA2, SND1, SND2, SND3, SNF1, SNF11, SNF5, SNG1, SNL1, SNO4, SNP1, SNQ2, SNU114, SNU13, SNU66, SNU71, SNX4, SNX41, SNZ2, SNZ3, SOD1, SOF1, SOG2, SOH1, SOK1,
SOK2, SOL3, SOL4, SOP4, SOR1, SOR2, SOV1, SPB1, SPB4, SPC34, SPE2, SPE3, SPF1, SPG4, SPG5, SPH1, SPI1, SPN1, SPO12, SPO20, SPO24, SPO7, SPO74, SPO77, SPP381,
SPP382, SPP41, SPR3, SPS100, SPS18, SPT15, SPT16, SPT3, SPT4, SPT7, SQT1, SRB5, SRL1, SRL2, SRM1, SRO7, SRO9, SRP1, SRP101, SRP102, SRP14, SRP72, SRV2, SSA2, SSA4,
SSB2, SSC1, SSD1, SSE1, SSE2, SSF2, SSH1, SSL1, SSL2, SSM4, SSN3, SSO2, SSP2, SSQ1, SST2, SSU1, SSZ1, STB3, STB4, STB6, STD1, STE11, STE13, STE2, STE20,
STE23, STE24, STE4, STE6, STI1, STL1, STM1, STN1, STP2, STP22, STP4, STS1, STT3, STU2, SUA5, SUB1, SUB2, SUC2, SUE1, SUI2, SUI3, SUL2, SUM1, SUN4, SUP35,
SUP45, SUR1, SUT1, SUT2, SVL3, SVP26, SVS1, SWA2, SWC4, SWD1, SWD2, SWD3, SWH1, SWI1, SWP82, SWR1, SYF1, SYG1, SYH1, SYO1, SYP1, SYS1, TAD1, TAF10, TAF11,
TAF12, TAF13, TAF6, TAF8, TAH11, TAL1, TAN1, TAO3, TAP42, TAT1, TAT2, TAX4, TBF1, TCB2, TCD1, TCD2, TCM62, TCP1, TDA1, TDA4, TDA6, TDA7, TDA8, TDH1, TDH3,
TDP1, TED1, TEF1, TEF4, TFA1, TFB1, TFC8, TFG2, TFS1, TGL1, TGL2, TGL4, TGS1, THG1, THI11, THI12, THI2, THI20, THI21, THI4, THI7, THI72, THP1, THP2, THR1,
THR4, THS1, TIF1, TIF3, TIF34, TIF35, TIF4631, TIF4632, TIF5, TIF6, TIM17, TIM21, TIM44, TIM8, TIM9, TIP1, TIP20, TIR1, TIR2, TIR3, TIR4, TKL1, TLD1, TMA10, TMA16,
TMA22, TMA23, TMN2, TMN3, TMS1, TMT1, TNA1, TOA2, TOF1, TOK1, TOM1, TOM40, TOM71, TOP2, TOR1, TOS2, TOS4, TOS8, TPA1, TPD3, TPK1, TPM1, TPO1, TPO2, TRE2,
TRL1, TRM1, TRM11, TRM112, TRM13, TRM2, TRM44, TRM5, TRM7, TRM8, TRM9, TRP2, TRP5, TRR1, TRS20, TRS23, TRS65, TSC10, TSC11, TSC13, TTI1, TTI2, TUB2, TUB3, TUL1,
TUP1, TUS1, TVP38, TY1A-A, TY1A-BL, TY1A-BR, TY1A-DR1, TY1A-DR2, TY1A-DR3, TY1A-DR5, TY1A-DR6, TY1A-ER1, TY1A-ER2, TY1A-GR1, TY1A-GR2, TY1A-GR3, TY1A-H, TY1A-JR1, TY1A-JR2, TY1A-LR2, TY1A-LR3, TY1A-LR4, TY1A-ML1, TY1A-ML2, TY1A-MR1,
TY1A-MR2, TY1A-NL1, TY1A-NL2, TY1A-OL, TY1A-OR, TY1A-PL, TY1A-PR3, TY1B-A, TY1B-BR, TY1B-DR3, TY1B-DR6, TY1B-ER1, TY1B-GR2, TY1B-GR3, TY1B-H, TY1B-JR1, TY1B-JR2, TY1B-LR1, TY1B-MR1, TY1B-MR2, TY1B-OL, TY1B-OR, TY1B-PL, TY1B-PR2, TY1B-PR3,
TY2A-C, TY2A-DR1, TY2A-DR2, TY2A-DR3, TY2A-F, TY2A-GR2, TY2A-LR1, TY2A-OR1, TY2A-OR2, TY2B-DR1, TY2B-DR3, TY2B-GR2, TY2B-LR1, TY2B-OR1, TY2B-OR2, TY3A-G, TY3B-G, TY4B-H, TY4B-P, TY5A, TYE7, TYS1, TYW1, TYW3, UAF30,
UBA1, UBA2, UBC1, UBC4, UBC5, UBC6, UBI4, UBP15, UBP3, UBP5, UBP6, UBP7, UBX3, UBX5, UBX7, UFD4, UFE1, UFO1, UGA2, UGP1, UIP3, UIP4, UIP5, ULP1, UNG1,
UPF3, UPS2, UPS3, URA1, URA10, URA2, URA3, URA4, URA5, URA6, URA8, URB2, URE2, URH1, URK1, URM1, USA1, USE1, USV1, UTH1, UTP11, UTP13, UTP15, UTP18, UTP22,
UTP25, UTP5, UTP6, UTP8, UTP9, UTR2, UTR4, UTR5, VAC8, VAM7, VAN1, VAS1, VBA1, VBA3, VBA4, VBA5, VEL1, VHR1, VHR2, VID22, VID24, VID28, VID30, VMA1, VMA13,
VMA22, VMA3, VMA5, VMA6, VMA7, VMS1, VOA1, VPH1, VPH2, VPS13, VPS16, VPS25, VPS29, VPS3, VPS35, VPS4, VPS5, VPS54, VPS55, VPS62, VPS63, VPS64, VPS70, VPS71, VPS73,
VPS74, VPS75, VPS8, VPS9, VRG4, VRP1, VTC1, VTC2, VTC3, VTC4, VTI1, WHI5, WRS1, WSC2, WSC4, WSS1, WTM1, WTM2, XBP1, XDJ1, XPT1, XRN1, YAF9, YAK1, YAP1802,
YAP5, YAP6, YAR1, YAT1, YBT1, YCK1, YCT1, YDJ1, YEF1, YEF3, YEH2, YET3, YFH1, YFT2, YHB1, YHC1, YHI9, YHK8, YHM2, YHP1, YIF1, YIP1, YIP3, YKE4, YKU80,
YMC2, YMD8, YNG1, YNG2, YOS9, YPC1, YPK3, YPP1, YPQ1, YPR1, YPS1, YPS5, YPS6, YPS7, YPT10, YPT32, YPT52, YPT6, YRA2, YRF1-1, YRF1-2, YRF1-4, YRF1-5, YRF1-6, YRO2,
YRR1, YSA1, YSC83, YSP2, YTA6, YTM1, YVH1, ZDS1, ZDS2, ZPR1, ZPS1, ZRC1, ZRG8, ZRT1, ZRT3, ZUO1
